Organism: Drosophila melanogaster
Source: ChIP-Atlas target genes
Method: ChIP-seq peaks within 5 kb of the transcription start site, averaged over public experiments; at most 1,000 genes are listed

Genes ranked by mean peak score (1000):
ORY, kl-5, RNASEK, Srrm234, RpL23A, RabX5, CG7974, CG13930, bbg, Mpcp2, CG43246, CG12947, aux, Tpc2, RpL41, NaCP60E, FoxK, CG43439, CG32388, Galphai, Ir20a, dco, ida, Sox100B, RpL37-1,
Vha68-3, Vha68-2, CG44666, CG8500, E(Pc), Hers, CG43711, CG43710, CG43709, Ubi-p63E, Sc2, Ccz1, CG32816, THADA, MtnA, Maf1, CG5783, CG15155, Cib2, Ste12DOR, RpL30, robl37BC, Tlk, ben, CG32264,
CG9171, AGO2, Burs, Orct, Lamtor4, CG5500, SNF4Agamma, CG12863, TwdlE, lectin-28C, CG14535, Ugt316A1, Sfxn2, CG7460, CG4020, CG12236, Wdr62, fl(2)d, CG6329, CG13339, Tpst, RpLP2, Dolk, CG46311, CG32633,
CG42329, p, Mef2, milt, TER94, Etfb, CG7789, tun, CG8249, Pde8, Eip63E, Cbl, CARPB, T48, ro, CG32354, Rala, stai, EcR, Obp51a, Tektin-C, Bre1, Vha55, Snx3, Snap29,
shu, CG5554, CG46398, Not10, CG31798, CG17544, CG14401, CG31516, RpS26, smg, CG5087, Sur, RpL7, Ripalpha, CG34159, Spec2, RpL13A, CG31551, Dph4, Nepl8, Pino, Rubicon, CG6933, CG17145, CG42814,
CG42813, CG34268, Tpr2, NaPi-III, Agxt, CG3342, Hnf4, Socs36E, CG17681, Su(var)2-HP2, Sec61beta, Rtnl1, cindr, dj-1beta, Rnb, Drice, Ufd1, mRpL2, CAH3, D19B, CG43293, CG10274, wts, RpS3A, pan,
CG7367, CG8032, bel, RpS28a, Mgat2, Axn, sro, Eip75B, CG32266, Spn, Ubc6, Jhbp3, Ent1, RpL24, CG7110, CG16957, CG10859, pico, Nup205, Gpa2, RpS21, CG3104, CG2991, N, rdx,
Gr63a, Ald1, Men-b, CG6051, nanos, CG11779, Cyp6w1, Smg5, ftz-f1, psq, mRpS33, CG31279, Fntb, CG14881, Syx17, EMC4, vig, Ance-2, Ance, CG8369, aqz, CG15019, grh, CG43658, cta,
toc, CG11374, RpS11, CG8858, IscU, CG8379, Or85f, l(3)mbn, sdt, RpS9, CG3408, CG33703, CG33702, spir, CG13023, CG11905, eIF3f1, CG33170, CG33169, CG13239, shps, Hsc70-5, CG8531, ReepB, mRpS16,
cg, Sar1, galectin, mthl14, E(bx), sty, Non1, l(2)k10201, ODA-Dnal1, CG5835, TM4SF, CG4882, CG10280, Cipc, Aldh, beta4GalNAcTA, CG5757, CG5098, rdhB, RpL23, inaD, CG13531, EloC, Srrm1, CG33774,
CG33523, lace, Spt5, l(3)80Fg, Sirt2, CG4360, RpL11, Arl6, CG32700, RpS4, cGlr2, CG2765, Cnx99A, CG12951, CG11360, Sema1a, CG7120, skd, Pdss2, Diap2, bug, Hsp70Ba, Rpn3, l(2)37Bb, CG10492,
Gug, CG6983, Tm1, CG1354, Rm62, sgll, CG31473, CG2993, CG9536, RpS28b, l(1)G0320, ATPsynC, CG16749, CG34384, CG32295, CG13690, CG17470, CG3358, Egfrap, Cyfip, mRpL9, Fkbp39, ea, RpL34b, CG9356,
CG8135, CG8132, CG34117, BBIP1, CG2017, CG6236, Syx13, CG31663, CG15358, CG12054, RpL37A, qtc, tud, Whamy, topi, RpS29, pyd, RpL22, fz3, CG42324, CenG1A, His2B:CG33868, CG7017, Cpsf160, Asx,
Rcc1, CG15561, bisc, CG15506, RpL19, Phk-3, CG3776, velo, RpS30, CG15696, Pu, SIFaR, RpLP1, sisA, Obp56f, Obp56e, CG8517, upd2, gro, E(spl)m8-HLH, CG4286, CG2225, RpL15, CG6154, ERp60,
eEF1alpha1, Magi, Taf1, Ass, cv-2, RpL14, Nelf-E, CG6282, CG5989, Dop1R2, Smyd5, Oga, Nelf-A, CG3337, Txl, scny, Ppat-Dpck, nsl1, c(3)G, Acyp2, His2A:CG33865, His2A:CG33862, His2A:CG33850, His2A:CG33847, His2A:CG33844,
His2A:CG33841, His2A:CG33838, His2A:CG33835, His2A:CG33832, unc-5, rpk, Dlip2, LeuRS-m, Dhc64C, jvl, RapGAP1, CG12078, CG32267, CG17270, CG14971, CG40472, Snx27, Cyp6d5, eEF2, Cpsf6, CG43059, nolo, Drp1, Ssl1, slif,
Chro, sowah, mRpS21, Droj2, CG9813, CG8870, Rbp4, His1:CG33852, His1:CG33807, Hrb87F, D19A, CG7386, B52, Vps20, RpS16, CG4294, Pi3K21B, Map60, CG17549, Xbp1, Karybeta3, Hmg-2, CG9406, CG15657, CG40191,
Oda, mRpS5, dom, CG33655, CG30394, Glyp, CG4259, Sox14, PPP1R15, CG9922, CG3061, RpL38, CG10949, CG10947, Arpc2, ebi, Ser8, ATP8A, His1:CG33813, His1:CG31617, CG1827, Mlf, CG45218, mRpL53, CycJ,
CG33155, AGO1, PICK1, IFT43, His1:CG33864, His1:CG33849, His1:CG33846, His1:CG33843, His1:CG33840, His1:CG33837, His1:CG33801, CG17746, Liprin-gamma, Tpi, CG31029, Hr39, CG31626, SecCl, Tango14, capt, SNRPG, RpS19a, Rok, mthl1, Reg-2,
CG13893, CheB93a, CG7907, CG11883, E(spl)m7-HLH, mia, CG2519, Uba3, tum, Phlpp, eEFSec, Acox57D-p, CG10584, CG5781, CG6153, CCT4, CheB93b, CG8861, Obp99d, Obp99b, Dup99B, dikar, scrib, Cka, baf,
RpS20, CG17272, CG17271, CG9003, spartin, hppy, CG5510, CG13606, tsr, sei, gammaSnap1, CG3625, Ir68b, CG34241, Tim17b, g, CG11151, CG11134, CG31729, CG16824, eIF4E1, CG4080, Cpr67B, ppl, CG13692,
CG11885, BBS8, Echs1, CG6553, CG30485, DPCoAC, CG5180, att-ORFB, trbd, dmt, His1:CG33804, und, Taf11, CycT, RpS15, CG4927, CG15317, RpL39, RpL12, ppk29, eEF5, U2af38, Tango5, Stip1, wdn,
CheB98a, Prp39, mRpL48, CG17660, Usp47, Myd88, DnaJ-1, CG31041, CG11470, alph, CG9547, Vps52, Elp4, Pkn, f, CG8675, chn, CG3168, HisRS, CG6470, Bx, RpL17, CG15922, CG45766, ND-AGGG,
Atg8a, zf30C, CG33791, CG18170, CG12104, CG7567, step, CG1416, zyd, Ubqn, Galphaq, dome, CG45086, CG42724, CG10286, CG9175, CG8237, tws, PAN2, AIMP1, CG5191, SecS, kra, BTBD9, Shmt,
CG3726, Rpp20, parvin, COX6B, CG33932, CG18809, Alr, PolI, Lsp2, CG8915, CG42854, mib1, Mtpalpha, CG31709, CG42340, CG3918, Iris, TBC1D23, Tsp39D, Trs23, PrBP, UQCR-11, MED21, tou, Sry-delta,
RpL32, CG7943, CG30065, SCCRO3, Sans, CG30487, CG17019, Su(dx), lectin-22C, CG42296, PolrMT, CG14339, Rho1, mRpL34, Dg, CG8414, CG4945, Pdp1, CG5984, Mondo, crc, CRAT, HBS1, CG12025, CG18324,
CG5608, HPS4, vg, Jon66Cii, Jon66Ci, CG8299, nej, S, CG42260, blw, Atg4a, ast, CCDC53, Tif-IA, RpL21, Rap1, Porin2, CG17140, CG17139, CG12024, Tspo, rempA, RtGEF, Sec13, RpS3,
CG6689, ATPsynCF6, Nubpl, msk, Arp3, swi2, Crys, CG16964, SMSr, smid, CG46314, CG31752, CG10600, PAN3, nero, CG1910, CG1896, Tbca, awd, Cyp4aa1, COX6AL, Zmynd8, CG14340, boi, CG31406,
CG2794, uncNacbeta, Cyt-b5, CG10041, RpL36A, Megf8, Fer2, CG5916, Mic26-27, Gpo2, Sry-alpha, CG33120, CG4408, yellow-f, eIF3a, CG1074, IFT52, Ent2, COX5BL, COX5B, CheA56a, Trmt6, CG30122, shot, CG8788,
CG44286, Slbp, Df31, Ac3, La, CG43163, B9d1, RabGGTa, Sema1b, CG4577, lilli, CG14439, Drat, CG8312, His4:CG33909, His4:CG33905, His4:CG33903, His4:CG33901, His4:CG33889, His4:CG33887, His4:CG33885, His4:CG33883, His4:CG31611, His3:CG33866, His3:CG33863,
His3:CG33860, His3:CG33857, His3:CG33854, His3:CG33851, His3:CG33848, His3:CG33845, His3:CG33842, His3:CG33839, His3:CG33836, His3:CG33833, His3:CG33815, His3:CG33812, His3:CG33809, His3:CG33806, His3:CG33803, His3:CG31613, RpS27, Nup37, Nup358, bam, srl, yellow-f2, CG7518, CG7488, CG44194,
CG17327, BBS5, Pglym78, eIF2D, Hpd, Exn, z, tko, CG5080, klar, Cap-D3, RpL5, rdgBbeta, CG17490, heph, UQCR-Q, qjt, CG34250, CG14966, CG13733, CG14511, CG11882, mei-P22, jumu, spag,
DnaJ-60, CG42568, Rcd1, Dp, Ccs, CG11141, CG11127, Dys, CG7548, Nedd4, Edc3, Noa36, Hrb98DE, Mctp, CG14930, nemy, Sps1, conv, CG8547, ImpE2, Ggt-1, CG14929, CG11562, REPTOR, His2B:CG33908,
His2B:CG33906, His2B:CG33900, His2B:CG33888, His2B:CG33886, His2B:CG33884, His2B:CG33880, His2B:CG33878, His2B:CG33870, dmpd, CG15211, ap, CkIIalpha, Sym, RpS7, Madm, CecA2, CecA1, Anp, Sec61alpha, Daxx, His1:CG33831, His1:CG33828, His1:CG33825, His1:CG33822, His1:CG33819,
His1:CG33816, His1:CG33810, nmdyn-D7, His2B:CG33882, AspRS, Or69a, Kr-h1, Rcd5, Gr64f, CG11593, Nmda1, Rab6, Phae1, p47, Ist1, Sbds, rno, NitFhit, mri, Nadk1b, Abd-B, Phae2, Lamp1, CG7546, mld,
CG13625, ZC3H3, His2B:CG33904, His2B:CG33898, His2B:CG33896, His2B:CG33894, His2B:CG33892, His2B:CG33890, CG11050, Naus, lolal, CG10914, VhaPPA1-2, VhaPPA1-1, RpS5b, Rack1, mts, Hsp83, CG14965, Not1, Nt5c, CG42673, CG9550, CG31637, CG15528,
pyr, His3:CG33830, His3:CG33827, His3:CG33824, His3:CG33821, His3:CG33818, P58IPK, bocks, Alg-2, srp, CG7655, CG31360, CG31251, CG31249, alt, Tat, Shc, RpS17, MTF-1, scpr-A, CG5214, CG17734, CG15093, CG45075, InR,
Acadvl, ThrRS, RpL9, Nup154, lectin-33A, aub, Dlg5, CG4970, Art4, CG3764, phr6-4, CG2611, CG2608, CG18810, CASK, Tim23, Gpb5, CG14829, BHD, Nadk2, Boot, CG13280, CecB, Snp, RpL10,
CG1142, wcy, CG4955, CG4949, TTLL12, FDY, pbl, CG6356, Secp43, RpL27A, ND-B8, mRpL27, Gs1l, Cul2, CG15443, CG15435, yellow-c, CG13220, Cerk, grn, CG13192, Nsf2, CG31495, ZnT86D, IntS3,
udd, Cul4, Ids, CG12012, wdb, pins, tra, Pfdn5, CG10311, CG14958, Qsox1, yps, CG13563, scpr-B, CG7900, Rab14, Pgant35A, l(2)34Fd, l(2)34Fc, CG43052, SRPK, dup, Rh6, CG31710, CG5104

Factor: fs(1)h (female sterile (1) homeotic)
